TTC21A (Homo sapiens): relations recorded in curated interaction databases

TTC21A interacts with BBS7 (IntAct/BioGRID) [PMID 27173435]; CCDC103 (IntAct/BioGRID) [PMID 27173435]; CEP76 (IntAct/BioGRID) [PMID 25416956, 32296183]; DDX39A (BioGRID) [PMID 32393512]; HNRNPL (BioGRID) [PMID 28611215]; HRAS (BioGRID) [PMID 30655611]; IFT140 (IntAct) [PMID 30929735]; IFT20 (IntAct) [PMID 30929735]; IFT52 (IntAct) [PMID 30929735]; MESD (IntAct/BioGRID) [PMID 32296183]; PDCD11 (IntAct) [PMID 30021884]; REL (IntAct/BioGRID) [PMID 25416956]; RNF123 (BioGRID) [PMID 29676528]; SKP1 (IntAct/BioGRID) [PMID 25416956]; STEAP3 (IntAct/BioGRID) [PMID 27173435].